# lung adenoma

Organism: Rattus norvegicus
Source: Rat Genome Database disease ontology annotations
Evidence codes: ISO sequence orthology

A lung benign neoplasm that derives from glandular epithelial cells.

Genes annotated directly (2):
- Anapc2 (anaphase promoting complex subunit 2): ISO PMID:14647414
- Mir21 (microRNA 21): ISO PMID:20956945

Identifier: DOID:5386
Synonyms: adenoma of lung; pulmonary adenoma
Parent terms: is a lung benign neoplasm; is a adenoma
